Gene list: integrin complex
Species: Homo sapiens
Database: Harmonizome dataset COMPARTMENTS Text-mining Protein Localization Evidence Scores
Description: A protein complex that is composed of one alpha subunit and one beta subunit, both of which are members of the integrin superfamily of cell adhesion receptors; the complex spans the plasma membrane and binds to extracellular matrix ligands, cell-surface ligands, and soluble ligands. (Gene Ontology, GO_0008305)
Set type: cellular component
Association: protein-cellular component associations from automated text-mining of biomedical literature
Measurement: association by text-mining

Genes (580):
FN1, ITGA4, SEBOX, ITGA2, MADCAM1, ITGA5, ITGA6, VCAM1, SPP1, LAMB2, ITGAV, ITGA3, SELL, ICAM1, ITGB1, CD47, ITGB3, CD151, TGFB1, ITGAE, THBS1, ITGA2B, CD44, AKT1, MMP2,
MMP9, SRC, PXN, ITGA1, ITGAL, TNC, ITGB4, CD9, VCL, PTK2, ITGB2, CDH1, COL17A1, RAC3, RAC1, VEGFA, ZNF354B, ITGAM, CD4, VWF, SELE, FGF2, TMC6, COL7A1, PLAU,
SELP, CD36, IGF1, TNF, IBSP, ICAM4, ILK, CD58, MMP1, TSPAN1, MERTK, NPNT, KDR, ITGB6, ADAM2, ITGB7, PDGFB, MMP14, LGALS3, CXCL12, CD34, TK1, GP6, ICAM2, CD81,
TOX4, OR10A4, MGAT5, NID1, HOXD3, RRAS, ITGA11, SYK, SCARB2, MMP13, CDC42, SDC4, SCARB1, ITGB8, PHYH, ITGA7, SDC1, TNS1, CD63, LAMA4, ITGA9, TIMP2, ICAM3, THBS2, LAMA3,
IGFBP1, BHLHE22, IL1B, HRAS, COL4A3, LAMA2, MFGE8, JUN, PLG, NISCH, ADAM15, ERBB2, CSF1R, IGBP1, PTPN3, RAB25, RPSA, CD82, HGF, SELPLG, MET, CCL25, PLCG2, MMP3, EGFR,
MIA, IL1R1, MGAT3, COL18A1, VAV3, CIB1, PTPN11, DMD, DAG1, TIMP1, NCAM1, GRB2, SIRPA, ALB, FERMT3, IVL, ARHGAP35, DDR1, CD79A, GALNT15, RTN4R, GAS6, BSG, TLN1, B3GNT6,
ADAM12, IRS1, CCR7, MGAM, GOLPH3, HBA1, ITGA8, FYN, HBA2, FBN1, AGPAT4, AK7, TMLHE, TGFBI, CDH2, DOCK1, NFKBIA, CIB3, DCN, CXCR3, VAV1, ISM1, CIB4, SERPINE1, MFAP5,
FUT8, PTGS2, F2R, PAK1, CRK, CAV1, MAPK14, PROM1, MCAM, FLT1, RAB11FIP1, TNFSF11, IGFBP2, CCN1, MMP25, CXCL8, ADAM9, ITGAX, ANGPT2, ESAM, ALPG, TSPAN8, ALPL, ALPP, ADRA1D,
ADAM8, CD101, NMRK2, AGPAT3, SEMA7A, APBB1IP, CSF2, L1CAM, SSH2, SPSB1, SSH3, ZHX2, ADAM21, JAM3, RAB21, LRPAP1, VAV2, PSMC6, EMILIN1, CBL, EMCN, PKN1, LAMC2, HBEGF, C5AR1,
FOS, PTGFRN, CADM1, FPR2, SDC2, COL4A1, IGF1R, ACP3, TGFB3, PKD1, LYPD3, CSPG4, DNM2, CCN2, HECA, JAM2, TP53, DST, MAPK3, SMAD2, PADI3, IL4, FGFR1, HOXA10, PTAFR,
CFC1, NKX2-3, KRT13, RIPOR2, CSK, LAMA5, PTPN12, MMP10, BCAM, EMILIN2, COL25A1, HACD1, BMP2, GPX2, COL4A2, GPR176, MST1, MYF5, PAX3, PLPP3, MAPK10, AIF1, CCL7, CEBPZ, MDK,
NEDD9, THPO, PCLAF, EIF4A2, VEGFC, GDNF, PLXNC1, CYTH1, CNTN1, IFNGR1, TGM2, IL7R, MMP26, NTN4, STATH, MAP3K1, CNST, SPRR3, CIB2, CXCL10, TP63, LYVE1, KRT1, CLEC7A, EPB41,
PLAUR, THY1, BMP1, RAG2, SSH1, SAT1, ADAMTS13, MMP19, FHL2, SFMBT1, LPAR2, ITGB5, MRPL49, NGF, EPHB1, STX2, GPR17, ETS1, ADGRB1, PDLIM4, P2RX7, DAB2, CCL15, JAML, FUT7,
LAMB3, CPB2, MYH11, CAVIN2, MLN, PTBP2, CCR3, CD53, PTPN2, PTPN6, LAD1, MAPRE1, FAP, ERBB3, GAL, SGCD, ZP3, CPA6, STAB2, VLDLR, NRCAM, CCL11, CLPS, PEPD, CXCR2,
ST3GAL3, DPF2, PIK3C2B, PMP22, AR, MYOM1, LTBR, HUWE1, CTSK, RUNX3, MAP2K1, CSHL1, PKD1P6, FGR, CPB1, COPS5, IAPP, KLC2, GLIS2, MIR4315-2, MIR4315-1, PSMC2, FERMT1, ST6GAL1, CHAD,
AKAP1, FERMT2, IGF2, HOXA11, RELN, CCR2, ANGPT1, PPP3R1, IL15, BEND3, CD40LG, IL1RAP, PTGIS, MPI, CAND2, PLBD2, NOX1, IL2, FBLN2, MOG, F10, ST6GAL2, SLCO1B3, CCR5, CD5,
CDKN1B, SOS1, CD276, PLXNB1, INPP5D, MCOLN1, AGT, RHOA, CNN1, FBLN1, MAPKAPK5, PRF1, SMAD4, CCR1, FPR1, HCK, RTKN, PRX, SLC18A3, HSPA8, FMOD, S100A8, TBXAS1, TRIP10, IL5,
PLEC, UTRN, ADAM33, KLC3, ADAM23, ACAN, BET1, CXCL14, OSTC, CTSG, ITGB1BP1, NKX2-2, TAGLN, OMD, DOCK2, PAX1, TFDP3, NEUROD1, RBSN, LAMB1, DSC2, CCR6, WNT7B, CEACAM6, SLAMF1,
ADAM19, ERVW-1, GP9, HPX, ADAM28, CLIP1, HOXB9, CFLAR, CCN3, TRNAU1AP, HES4, LUM, KRAS, LGALS8, CGN, ADGRL1, CXADR, ENPP2, BGLAP, CALCR, CCT4, JMJD6, PDCD6IP, RAPGEF3, DOCK5,
BCL2, LOX, ADORA2A, KCNMA1, CCL19, EFEMP2, KRT15, ARHGAP5, CD24, GPANK1, AXL, AKAP13, TNFRSF14, NCF2, KHDRBS1, IKBKB, HADH, TIAM1, DIAPH2, RALA, CYP2C9, PACSIN2, LRP6, TXNRD2, S100A4,
ARF3, SLCO1B1, GYPA, PKP1, VPREB1, SP8, TPD52, RALGDS, KRT9, CD37, FYB1, SEMA3C, CXCR4, COL5A1, AFDN, C3, CCL3, NAA10, GPR135, FHL1, MAP3K7, CAMK2G, PTHLH, MMP8, CCL5,
S100A9, MDC1, DYNLRB1, PTK2B, NPHP1, MPO, CDR2, IL1A, KRT14, CXCR5, TIMP4, HSP90AA1, ADRB3, RPE65, EPB41L1, IFNA2, MATN1, RAB4A, PDGFRB, CDR1, LCP2, PTPRA, CMA1, MPL, CD52,
RECK, CXCL13, CORO1A, FCGR2A, ADIPOR2, CD55, IRS2, ANXA2, EMP2, EBF1, PTPA, TNFRSF11B, DDR2, IFNB1, NFAT5, ANXA1, OSCAR, SPARC, NGFR, RASA1, TYRO3, SH3BP5, PRKD1, PLEK, BGN,
COMP, FBXO17, KRT19, OSM, NFASC
